# Right aortic arch

Organism: Homo sapiens
Source: Human Phenotype Ontology gene annotations

Aorta descends on right instead of on the left.

Genes with this phenotype in their diseases (20):
- PLXND1 (plexin D1): Common arterial trunk (ORPHA:3384, frequent)
- IFT56 (intraflagellar transport 56): biliary, renal, neurologic, and skeletal syndrome (OMIM:619534, 1/6)
- MMP21 (matrix metallopeptidase 21): heterotaxy, visceral, 7, autosomal (OMIM:616749, 1/14)
- FLT4 (fms related receptor tyrosine kinase 4): congenital heart defects, multiple types, 7 (OMIM:618780)
- ZMYM3 (zinc finger MYM-type containing 3): intellectual developmental disorder, X-linked 112 (OMIM:301111, 1/3)
- TMEM260 (transmembrane protein 260): structural heart defects and renal anomalies syndrome (OMIM:617478, 1/4)
- CLXN (calaxin): ciliary dyskinesia, primary, 53 (OMIM:620642, 1/3)
- CFAP53 (cilia and flagella associated protein 53): heterotaxy, visceral, 6, autosomal (OMIM:614779, 1/2)
- CIROP (ciliated left-right organizer metallopeptidase): visceral heterotaxy 12 (OMIM:619702, 1/21)
- WDR26 (WD repeat domain 26): Skraban-Deardorff syndrome (OMIM:617616, 1/15); Intellectual disability-seizures-abnormal gait-facial dysmorphism syndrome (ORPHA:513456, occasional)
- TBCK (TBC1 domain containing kinase): hypotonia, infantile, with psychomotor retardation and characteristic facies 3 (OMIM:616900, 1/5)
- GDF1 (growth differentiation factor 1): congenital heart defects, multiple types, 6 (OMIM:613854)
- DNAH1 (dynein axonemal heavy chain 1): ciliary dyskinesia, primary, 37 (OMIM:617577, 1/1)
- DNAH9 (dynein axonemal heavy chain 9): ciliary dyskinesia, primary, 40 (OMIM:618300, 1/5)
- SF3B2 (splicing factor 3b subunit 2): craniofacial microsomia 1 (OMIM:164210, 1/8)
- CHD7 (chromodomain helicase DNA binding protein 7): CHARGE syndrome (OMIM:214800, 1/3)
- PKD1L1 (polycystin 1 like 1, transient receptor potential channel interacting): heterotaxy, visceral, 8, autosomal (OMIM:617205, 1/3)
- ACVR2B (activin A receptor type 2B): heterotaxy, visceral, 4, autosomal (OMIM:613751, 1/3)
- WT1 (WT1 transcription factor): Meacham Winn Culler Syndrome (OMIM:608978, 1/13)
- SRSF1 (serine and arginine rich splicing factor 1): neurodevelopmental disorder with dysmorphic facies and behavioral abnormalities (OMIM:620489, 1/1)

Further genes annotated to more specific terms (7):
- CRELD1 (CRELD disulfide isomerase 1)
- DGCR2 (DiGeorge syndrome critical region gene 2)
- DGCR6 (DiGeorge syndrome critical region gene 6)
- DGCR8 (DGCR8 microprocessor complex subunit)
- ESS2 (ess-2 spliceosome associated protein)
- STRA6 (signaling receptor and transporter of retinol STRA6)
- TBX1 (T-box transcription factor 1)

Identifier: HP:0012020
Synonyms: Right-sided aortic arch
Parent terms: is a Abnormal branching pattern of the aortic arch
Child terms with annotated genes: Right aortic arch with mirror image branching (7)
